Organism: Homo sapiens
Source: Rat Genome Database disease ontology annotations
Evidence codes: ISO sequence orthology

Genes annotated directly (1):
- HLA-DRB1 (major histocompatibility complex, class II, DR beta 1): ISO PMID:20377877

Further genes annotated to more specific terms (15):
- AZIN1 (antizyme inhibitor 1)
- C3 (complement C3)
- CCL2 (C-C motif chemokine ligand 2)
- CD40 (CD40 molecule)
- CSF2 (colony stimulating factor 2)
- HLA-DQB1 (major histocompatibility complex, class II, DQ beta 1)
- IL23A (interleukin 23 subunit alpha)
- IL33 (interleukin 33)
- MUC1 (mucin 1, cell surface associated)
- NOS2 (nitric oxide synthase 2)
- SFTPA1 (surfactant protein A1)
- SFTPB (surfactant protein B)
- SFTPC (surfactant protein C)
- SFTPD (surfactant protein D)
- TLR2 (toll like receptor 2)

Disease: Pneumocystis Infections
Infections with species in the genus PNEUMOCYSTIS, a fungus causing interstitial plasma cell pneumonia (PNEUMONIA, PNEUMOCYSTIS) and other infections in humans and other MAMMALS. Immunocompromised patients, especially those with AIDS, are particularly susceptible to these infections. Extrapulmonary sites are rare but seen occasionally.
Identifier: DOID:9007019
Synonyms: Pneumocystis carinii Infection; Pneumocystis carinii Infections; Pneumocystis Infection; Pneumocystis infectious disease
Parent terms: is a fungal infectious disease
Child terms with annotated genes: pneumocystosis (15)
